Kaufman oculocerebrofacial syndrome
Rattus norvegicus, Alliance of Genome Resources disease annotations

A syndromic intellectual disability characterized by developmental delay, growth retardation with a small head circumference, facial dysmorphisms, and low cholesterol levels that has material basis in homozygous or compound heterozygous mutation in the UBE3B gene on chromosome 12q24.11.

Identifier: DOID:0111456
Synonyms: blepharophimosis-ptosis-intellectual disability syndrome; blepharophimosis-ptosis-mental retardation syndrome; BPIDS; BPID syndrome; KOS; oculocerebrofacial syndrome, Kaufman type
Parent terms: is a autosomal recessive disease; is a syndromic intellectual disability; is a blepharophimosis; is a microcephaly; is a syndrome; is a Facies; is a Congenital Limb Deformities
Evidence codes: IEA electronic annotation

Associated genes (1):
- Ube3b (ubiquitin protein ligase E3B): implicated via orthology, IEA based on UBE3B (Hsa), Ube3b (Mmu)
